Organism: Homo sapiens
Source: ChEA3 tissue library, lymphatic
Content: genes co-expressed with the factor in samples of this tissue

Co-expressed genes (300):
TIMP2 KIRREL1 KANK2 FSTL1 RAB34 DNALI1 F3 MEIS3P2 WASL PPP2CB POGLUT3 BTC TEAD1 MARVELD1 HOXC8 EPS8 TPBG FZD1 GNAI1 PARVA TCEAL7 DDR2 SYDE1 OLFML3 CRTAP
NFIX FERMT2 FGFR1 LIMA1 SPARC SGCE SNX7 HOXC9 CHST3 PDLIM4 SGCB ACTN1 DIRAS3 COL1A2 PFN2 EFEMP2 MXRA7 DLC1 S100A13 SSC5D RP11-834C11.12 ANTXR1 EPDR1 WLS ZCCHC24
ITGB5 CCDC8 PDGFRB ECM1 CYBRD1 C1GALT1C1L CERCAM MEIS3P1 LEPROT BOC OSBPL1A PALLD DZIP1 SPRED1 COL5A2 BCL2L2 EDNRA COL6A2 RAB31 HOXC6 MAMDC2 PLAAT1 SH3PXD2B APCDD1 COL6A1
FBN2 FBLN2 CXCL12 DPYSL3 PCDHGC3 CDC42BPB PRRX2 LAPTM4A COL1A1 GINM1 PCDHB7 ARHGEF17 NDN COL25A1 AC013461.1 IGFBP6 MIMS2 CST3 MRAS PLEKHA4 RND3 KIF13A CAVIN3 FBLIM1 SFRP1
ITGA8 CALD1 SGCG MMP28 VAMP3 BMP1 TMEM179 LHFPL6 FBLN5 SMIM10 PGRMC2 RAB13 PKD2 BACE1 SLC66A1LP ASPH FBN1 TEAD3 NLGN2 FOXC2 IQSEC2 FIBIN SH3D19 NR2F2 FKBP10
PDGFC PDLIM7 RTL8B ADAMTS12 TUSC1 ANGPTL2 RGMB NUMBL THRA CD248 EGFR MRC2 NFE2L1 FAM162B CLMP PDGFRL BCAM RSPO3 TCEAL4 H1-0 HOXC5 WWTR1 RXRG EMILIN1 PCYOX1
SCARB2 CNTN1 CCDC68 MAGED2 ARSI EPB41L2 MMP2 CAMSAP2 RBFOX2 SPATS2L TRPC1 TNFRSF1A COPZ2 LGALSL ANGPT1 MT2A PRR16 SNAP25 RERG NFIA ZNF300P1 SAV1 ARMCX2 SMARCD3 ANK2
SRPX ZNF454 GPX8 CAVIN1 SEPTIN10 HRH1 GUCY1B1 MXRA8 TNS2 CRYAB CALHM5 HMGCLL1 HNMT RHOBTB3 LGR4 PNMA1 SRPX2 HGF NCKAP1 TMEM59L SGCD GPC6 GAS1 FKBP9 FN1
GLT8D2 HOXC10 LMNA LTBP1 ACVR1 WNT11 SPSB1 DEPP1 ARPIN IL36R CDC42EP4 LOX TMEM47 IRX5 TIMP4 NUDT16 RASAL2 FAXDC2 PGM5P4 TRPC4 MSRB3 TCEAL3 DSTN PPIC OSR1
VCL NACAD FIBCD1 PCOLCE TUSC3 CCDC3 HSPB2 GATA6 EMP1 FOXL1 HEY2 TPM2 EFNB2 SPESP1 BNC2 NYNRIN EPN2 PALM EXTL2 BEX3 NBL1 EDIL3 SMTN HEXB CCN1
CACHD1 CD34 ADGRA2 SEC63 ELOVL3 NRCAM KITLG UACA TLR3 TENT5D LAMB1 NCS1 EVC ZNF503 FHL2 RASL11A ID4 LTBP4 FCHO2 SOD3 AOX1 B3GNT5 ADCYAP1R1 PDLIM5 CABCOCO1
SCARF2 QPCT HTR7 PLOD2 LUM PHLDB1 BOD1 COL5A1 ISLR MAP3K6 RRAS WNT5A CHMP3 FXYD1 ALDH1L2 TWIST1 DYNLT5 HSPB2-C11orf52 EGFLAM IGFBP4 MEIS3 SLIT3 TDRP KIAA1755 PCDHGA12

Transcription factor: SNAI2 (snail family transcriptional repressor 2)
